Set: Metabolism of carbohydrates
Species: Homo sapiens
Database: Harmonizome dataset Reactome Pathways 2014
Link: http://www.reactome.org/PathwayBrowser/#/R-HSA-71387
Set type: pathway

Genes (258):
DCN, PGAM2, PPP2R1A, CHPF, ACAN, AGRN, PRPS1, MGAM, HS6ST3, NUP85, TALDO1, NDST4, GYS1, PPP2R1B, PFKFB3, SDC4, PRPS2, PRKACB, PYGL, SLC25A10, PC, SDC1, GCKR, CHST13, SDC2,
AGL, PHKA1, CD44, OGN, GCK, GUSB, LUM, NUP210, HK3, DSE, GPC1, PFKFB1, HS3ST6, PFKM, RPIA, PRPS1L1, DSEL, SLC35D2, POM121, NUP62, G6PC2, HS2ST1, PFKFB4, NUP58, PPP2CA,
CHST3, AMY2B, GPI, VCAN, GPC3, GLB1, NHLRC1, LCT, NUP50, HSPG2, ABCC5, PKLR, SLC2A5, B3GNT4, NUP43, CHSY3, NUP188, LYVE1, AMY2A, RPS27A, PRKACG, PGLS, PHKA2, CALM1, PYGM,
GAPDHS, B4GALT2, NUP88, GOT1, CHST9, SLC26A1, NUP35, B3GNT7, NDST2, GAPDH, CHPF2, MDH1, ST3GAL1, GYG1, UBC, GLB1L, RPE, BCAN, SLC2A3, TREH, B3GAT3, PFKFB2, SLC25A1, NUP153, PCK1,
TKT, SI, MDH2, SLC2A2, PFKL, HAS1, UBA52, RANBP2, KERA, G6PC3, CHST5, NUP107, FBP2, HAS3, SLC5A2, GYG2, PPP1R3C, HYAL3, NCAN, NDST3, HS3ST1, ST3GAL6, HYAL2, SGSH, B4GALT1,
CHST12, PGK1, HAS2, CSGALNACT2, CSGALNACT1, SLC25A12, B3GALT6, G6PD, SLC5A3, PAPSS2, IDUA, CSPG4, PCK2, PKM, CHST15, SLC25A11, HEXB, FBP1, HS3ST3A1, EPM2A, IDS, AMY1A, HK1, ALDOB, GOT2,
OMD, B3GNT2, CHSY1, HS3ST5, B3GNT3, TPI1, RAE1, SLC25A13, NUP205, BGN, NAGLU, NUP42, NUP214, B4GALT4, GPC4, CHST6, UST, HYAL1, GLCE, SLC2A4, PFKP, PGM1, PRKACA, HS6ST1, GALK1,
EXT2, ALDOC, HS3ST4, GPC2, PGM2, NUP160, NDST1, G6PC1, HK2, SLC2A1, SLC9A1, NUP54, UBB, SLC5A9, CHST14, HMMR, B4GALT6, GNS, UGP2, PGAM1, SDC3, CHST7, HEXA, PAPSS1, AMY1B,
ST3GAL4, TPR, SLC26A2, CHST11, SLC37A4, ENO1, B4GALT3, PHKG1, CHST2, ALDOA, PYGB, GXYLT2, NUP98, ST3GAL2, HS6ST2, NUP93, HS3ST3B1, B3GAT2, GPC6, CSPG5, CHP1, FMOD, PHKG2, B3GNT1, HS3ST2,
GXYLT1, GALE, HPSE, SLC35B3, PHKB, STAB2, KHK, PPP2CB, HPSE2, GALT, ST3GAL3, B4GALT5, PGD, PPP2R5D, SLC35B2, GYS2, NUP155, SLC5A4, GBE1, NUP133, SEH1L, NUP37, EXT1, B3GAT1, ENO2,
AAAS, ARSB, GPC5, SLC5A1, B4GALT7, PRELP, CHST1, ENO3
